# Lrtm1

Organism: Mus musculus
Source: miEAA, miRTarBase mature

microRNAs (5):
- mmu-miR-669a-5p
- mmu-miR-669l-5p
- mmu-miR-669p-5p
- mmu-miR-669f-5p
- mmu-miR-3063-3p
